Gene set: species
Species: Homo sapiens
Database: Harmonizome dataset GeneRIF Biological Term Annotations
Set type: biological term
Association: gene-biological term associations from literature-supported statements describing functions of genes
Measurement: association by literature curation

Genes (748):
OGT, S100A9, NCF2, EP400, ADAMTS13, HYOU1, CHRNA7, XIAP, PTEN, SLC28A2, ABCA1, RLN2, CXCL12, NOS3, DNAJC19, CALCA, CYP2D6, MPDZ, GAA, SIRT3, SRC, UNG, ITGB3, LAMB3, PLAGL1,
SLC22A12, LUM, MAP2K4, CTBP1, F10, IFNAR2, CDH1, PLD1, ARG2, AHSP, MS4A8, CLU, PIK3CG, KLF6, TTC19, IL19, EDC3, AGER, MTRFR, MSRB2, FTL, IQGAP1, RAMP1, CEBPD, ANGPTL4,
GHRL, RPE65, MAPK8, TOP1, DUSP6, ELANE, PPIA, SPHK1, CXCR3, SDHB, CDC25C, IL1B, IL2, SBDS, POMC, STING1, RIGI, CD40, HRH4, LTBP1, MC1R, MIR1279, HRH2, GHSR, VEGFA,
MAPK1, STIM1, GLI2, SENP3, CCL8, SHBG, NUP98, VAV1, DSG2, FUS, EDN1, PIN1, ATM, IGF2, AREG, CD40LG, CYLD, MITF, CD209, TXN, HGF, PROC, FADD, DLK1, VAV2,
HPX, LGALS7, HIF1AN, ATF3, PRKAB1, TRAP1, TAS1R1, NOD2, GLP1R, TP73, SMOX, PDZK1IP1, CTSD, CYP2E1, GP6, CRP, BCL2L11, LPIN1, GFER, TWNK, CBS, NFKB1, ABCG5, CASP12, RASGRP1,
PHB1, PLA2G6, VPS54, MIR17, MST1R, CAMK2D, F2, RAD52, TXN2, IFNGR1, CASP9, EGFR, SERPINE1, FOLH1, ABCG8, PTPN12, ESR1, ADAMTS4, PRLR, HBD, UMOD, PDE4D, H2AX, SOD2, TUBGCP2,
TMSB15B, IAPP, G6PD, SAMHD1, DPYSL2, IDO1, RALA, KCNA5, FFAR2, ROCK1, KDSR, S100A8, USP28, SLC15A1, DAB1, STIP1, CYGB, MATN3, HAS3, PPARA, GGT1, SHH, FIS1, HRAS, MAPT,
MT1A, BECN1, FOXL2, SP1, AP2M1, ACP3, JUN, SHMT1, AHR, HMMR, SLC25A27, NKPD1, SFTPD, CSF1, PTGDS, DDAH1, PRKCQ, GZMB, STK11, GATA4, MMP2, KDR, PRDX1, FOXM1, ITGA3,
EGLN2, CHRNA10, VPS53, ITGA2, PADI2, TFPI2, ADAM8, FDX1, SELENOP, XDH, CDKN1A, GRN, SULT4A1, OXR1, CYP1A1, DOK1, TMSB15A, FSHB, DAB2, PTPN1, MT-TL2, ROS1, ACLY, NOTCH1, CRYGN,
RPSA, ATP2A2, SEMG2, DLAT, CYP11A1, F9, TGFB1I1, PLN, MPV17, BAK1, ARSB, TIMP1, MKI67, IL18, NOS2, KLRK1, HBEGF, EPG5, P2RX7, ST8SIA5, RB1, LEP, OLR1, SCML1, IFNA1,
PANX3, GPR33, IL12B, ARG1, PCSK9, BRCA2, DLD, TP53BP2, NCF1B, ITPR3, MET, ANXA1, SLC6A2, CHRNA9, PRKCZ, CX3CL1, TNFSF11, HSF1, KNG1, GNRH1, LIPG, DKK3, HSPB2, VKORC1, CD44,
BUB1B, MT-ATP6, DDOST, RUNX1, SERPINI1, CDC42, NSFL1C, TTR, PICALM, FDXR, VHL, CAT, RHOA, TARDBP, ATP5IF1, CCN6, BNIP3, SMPD1, MAPRE1, NUCB1, NR2E1, MAVS, PLD2, STARD10, PLK3,
ATP4B, HIF1A, HTR1B, SCN5A, PDGFB, PARK7, GPX3, PEG3, CBFA2T3, HOXD13, TGS1, ADAM17, HSPA8, PDCD4, FUCA1, NOX1, NFE2L2, ABL1, CHEK2, SIRPA, JAK2, HSD11B2, ERCC4, GLRX3, PRKD1,
KL, AMBP, TP53BP1, MGP, PREP, PDIA3, SUOX, TNFRSF10B, APAF1, HVCN1, METAP1, FXN, LY96, CTSS, HMOX1, S1PR4, PEX5, CMA1, NGB, SPHK2, ANG, NCF1, MCL1, ITGA2B, SLC2A1,
ERCC1, PRKN, ACE2, CD36, NR4A1, EDNRA, MYC, CERKL, VWF, MTFR1, MBP, TLR2, RNR2, ERBB4, HDAC10, PDGFRB, MMP1, MCPH1, KCNH7, MAPK7, ITGB1, CLIC1, HSPA4, NAPRT, DCN,
TP53, PDCD1, NUCB2, DEDD, HMGB1, FCGR2A, TGFB1, MIR21, KERA, NRF1, A2M, PRKAA1, PROM1, BTG2, DAOA, POLDIP2, ORAI1, PCDH11X, CRH, NFAT5, IER3, H1-10, GLRX, ATP1A1, CD47,
CLEC7A, S100B, APOBEC3G, UGDH, PTBP1, PPARG, DOK2, SLC25A4, ADAM9, AVPR1A, TNFSF10, TMBIM6, ITGA4, ADORA2A, BTK, SLC4A1, EDNRB, RELA, ATG4D, MAL2, FOXO3, CYP17A1, PDHB, RELN, TUBGCP3,
NCF4, MIR27B, FOXO4, G6PC2, NTRK2, CCL22, ARNT, DDIT3, NLRX1, SERPINA5, CTXN3, F2RL1, FFAR3, HHEX, BACE1, CYBA, SIGLEC8, RAN, RRM1, LOX, ITGB2, SESN2, FHIT, ACTN1, GSTA1,
MT1X, PDGFD, CFTR, NCAM1, PALB2, CSF2RA, PPARGC1A, NLRP3, MAPK3, DHODH, AIFM1, CYP2C8, AGT, SUMO2, CASP3, PRDX6, BMI1, SOD1, HSPA1A, MT2A, SFTPA1, FTMT, GRM5, PKD2, FOXA3,
NAMPT, CYP1A2, SUMO1, GNRHR, COIL, HNMT, PRNP, CDKN2A, CCL17, UCP3, SLC5A2, UQCRB, KAT5, PIK3CA, GAPDH, NOX4, P2RX2, TIMP3, CD274, ACE, CHUK, HSP90AA1, STK17A, AKT1, KCNH2,
PANX1, ABCB1, CCL2, CPNE1, KCNJ12, TXNIP, PAX6, CX3CR1, DUOX2, AKR1B15, PARP1, APEX1, BCL2, SCD, CXCL10, SUMO3, P2RX5, MECOM, IFIH1, PIP5K1C, APOE, AGTR1, MUC1, BDNF, DDX25,
APP, PSMD10, NOX3, LRP6, P2RX4, OASL, IFNG, MBL2, ICAM1, POR, NPPA, NPAP1, DUOX1, E2F1, TAS1R3, CXCL8, SUCNR1, INS, ATOX1, PSEN2, STAT5B, GLS2, OVOL1, POLB, MIR548M,
LDHA, GAP43, NUDT1, LCN2, SLC23A2, UCN, IL18R1, MSH6, ALDH2, HMGCL, CFLAR, PSMD8, TRPV6, PRKCD, ELOVL4, KEAP1, TNXB, CAV1, TFRC, NPY, MAPK9, DRAM1, ATF4, IFNL3, FCGR3A,
CXCR4, RAC1, KCNA1, SYK, CKMT1A, CD46, STX6, ID3, SERPINF1, VCAM1, NPTX1, SMAD4, GMPR2, MSR1, TNFSF18, CYBB, EXOSC5, MIF, VPS52, ASAH1, BGN, HTRA2, EPO, CTC1, AR,
CFH, INSL4, ALB, SLC6A4, MPO, IL4, NUMA1, CD14, RAB1A, RBM12, LGALS1, MPST, RIPK1, BLM, TRPV4, SELP, ITGAM, SREBF1, NR1I3, SHC1, NQO1, ROCK2, CAPN1, RAC3, TPSAB1,
AQP2, ABCC2, MAP3K11, BGLAP, EGLN1, HLA-DRB1, CST3, SNCA, CRYAB, STAT5A, CASP1, OSBP, IL4R, JUND, SLC10A1, BRS3, MT3, BCL2L2, FTH1, TXNRD1, OPRM1, OGG1, THAP9, IL12A, SLC47A1,
IL10, TBP, IFNAR1, RORA, SERPINA1, TLR4, ACTN3, COL1A1, IFNB1, MYBPC3, MALRD1, IL34, ENTPD3, MAP6D1, TNF, TNPO1, MAOA, OVOL2, MAP3K5, ZEB1, PSEN1, NOX5, SLC9A1, PLA2G4A, CHORDC1,
IFNA8, RGN, PTGS2, CD1E, MAPK14, PON1, ADAM10, ERBB2, BAX, SSNA1, PLCG2, POU2F1, ROMO1, GPX1, MEP1B, TLR9, GNL3, PDK2, SMUG1, FOXO1, MMP9, NOXA1, SH3PXD2B, TIGAR, IL6,
RAC2, CERT1, ANPEP, UCP2, SEMG1, MLNR, MUC2, NOD1, NANOG, GLUD1, MUC5AC, ZFP36, MAD1L1, KLRD1, USP10, PRKCA, ASTL, FOS, MAP2K2, IDH1, CTSB, RUNX1T1, ATXN7, MTAP, FCER1A,
MIR205, UBE2I, MAPK8IP1, SOX2, HP, PRRX2, TLR3, CXCR1, MDM2, IL1A, PRKCB, PLA2G2A, LTB4R2, RTN4R, PTK2B, ZNF143, OVOL3, HMGA1, PDGFRA, TREX1, MMP13, PRKAG1, BCR
